microRNA set: Golgi ribbon formation (GO:0090161)
Species: Homo sapiens
Database: miEAA, GO Annotations indirect mature

microRNAs (270):
hsa-miR-543 hsa-miR-6511a-5p hsa-miR-10b-5p hsa-miR-155-5p hsa-miR-1306-5p hsa-miR-20b-5p hsa-miR-6778-3p hsa-miR-520e-3p hsa-miR-1269a hsa-miR-4635 hsa-miR-1288-5p hsa-miR-3927-3p hsa-miR-4500 hsa-miR-144-3p hsa-miR-302e hsa-miR-3689b-3p hsa-miR-98-5p hsa-miR-6764-5p hsa-miR-6877-3p hsa-miR-1269b hsa-miR-526b-3p hsa-miR-204-5p hsa-miR-7157-5p hsa-let-7d-5p hsa-miR-5582-5p
hsa-miR-1258 hsa-miR-877-3p hsa-miR-17-3p hsa-let-7f-5p hsa-miR-6790-3p hsa-miR-373-3p hsa-miR-6083 hsa-miR-199a-3p hsa-miR-548t-5p hsa-miR-211-5p hsa-miR-194-5p hsa-miR-4780 hsa-miR-7151-3p hsa-miR-6847-5p hsa-miR-101-3p hsa-miR-4529-3p hsa-miR-1273h-5p hsa-miR-125a-3p hsa-miR-134-5p hsa-miR-128-3p hsa-miR-6785-5p hsa-miR-3649 hsa-miR-5197-3p hsa-miR-6506-5p hsa-miR-450b-5p
hsa-miR-375-3p hsa-miR-4756-3p hsa-miR-4680-5p hsa-miR-4790-5p hsa-miR-5702 hsa-miR-4482-3p hsa-miR-4328 hsa-miR-186-5p hsa-miR-1915-3p hsa-miR-500b-3p hsa-miR-519d-3p hsa-miR-3614-5p hsa-miR-149-3p hsa-miR-619-5p hsa-miR-302c-5p hsa-let-7i-5p hsa-miR-520c-3p hsa-miR-3938 hsa-miR-7847-3p hsa-miR-320a-3p hsa-let-7g-5p hsa-miR-6801-5p hsa-miR-378a-5p hsa-miR-6832-3p hsa-miR-148a-5p
hsa-miR-5089-5p hsa-miR-640 hsa-miR-504-3p hsa-miR-4289 hsa-miR-498-5p hsa-miR-4715-3p hsa-miR-6879-3p hsa-miR-6862-3p hsa-miR-587 hsa-miR-1307-3p hsa-miR-215-3p hsa-miR-6715b-5p hsa-miR-1827 hsa-miR-3681-3p hsa-miR-3909 hsa-miR-4650-3p hsa-miR-378j hsa-miR-6507-3p hsa-miR-4310 hsa-miR-412-3p hsa-miR-1248 hsa-miR-1287-5p hsa-miR-4760-3p hsa-miR-6773-3p hsa-miR-214-5p
hsa-miR-122-5p hsa-miR-96-5p hsa-miR-6735-3p hsa-miR-335-5p hsa-miR-6865-3p hsa-miR-2276-5p hsa-miR-3689c hsa-miR-34b-3p hsa-miR-331-5p hsa-miR-3133 hsa-miR-4520-2-3p hsa-miR-6821-3p hsa-miR-520f-5p hsa-miR-4509 hsa-miR-6734-3p hsa-miR-3135b hsa-miR-6893-5p hsa-miR-4421 hsa-miR-6509-5p hsa-miR-106b-5p hsa-miR-5698 hsa-miR-3652 hsa-let-7a-5p hsa-miR-6875-5p hsa-miR-6831-5p
hsa-miR-7158-3p hsa-miR-6819-3p hsa-miR-199b-3p hsa-miR-5699-3p hsa-miR-9-5p hsa-miR-192-5p hsa-miR-26b-5p hsa-miR-548an hsa-miR-4428 hsa-miR-1976 hsa-miR-6891-5p hsa-miR-3667-3p hsa-miR-599 hsa-miR-30b-5p hsa-miR-372-3p hsa-miR-4257 hsa-miR-302a-3p hsa-miR-4692 hsa-miR-6839-5p hsa-miR-1237-3p hsa-miR-6727-3p hsa-miR-764 hsa-miR-92b-3p hsa-miR-504-5p hsa-miR-4722-3p
hsa-miR-9-3p hsa-miR-6861-3p hsa-miR-3126-5p hsa-miR-302b-3p hsa-miR-520g-3p hsa-miR-520a-3p hsa-miR-615-3p hsa-miR-1224-3p hsa-miR-4269 hsa-miR-1299 hsa-miR-6881-3p hsa-miR-216a-3p hsa-miR-106a-5p hsa-miR-30c-1-3p hsa-miR-6779-5p hsa-miR-27b-3p hsa-miR-3622a-5p hsa-miR-4740-3p hsa-miR-4755-5p hsa-miR-4731-5p hsa-miR-520h hsa-miR-4638-5p hsa-let-7c-5p hsa-miR-1227-3p hsa-miR-302c-3p
hsa-miR-3680-3p hsa-miR-4438 hsa-miR-93-5p hsa-miR-4768-3p hsa-miR-4772-3p hsa-miR-17-5p hsa-miR-652-3p hsa-miR-6840-3p hsa-miR-6835-3p hsa-let-7b-5p hsa-miR-887-5p hsa-miR-512-3p hsa-miR-6504-3p hsa-miR-940 hsa-miR-520d-3p hsa-miR-3928-5p hsa-miR-557 hsa-miR-92a-3p hsa-miR-7850-5p hsa-miR-4279 hsa-miR-30c-2-3p hsa-miR-5584-3p hsa-miR-30b-3p hsa-miR-143-5p hsa-miR-4728-5p
hsa-miR-664a-3p hsa-miR-6780b-3p hsa-miR-6833-5p hsa-miR-5706 hsa-miR-6883-5p hsa-miR-1-3p hsa-miR-4458 hsa-miR-6799-5p hsa-miR-301a-3p hsa-miR-4422 hsa-miR-6808-5p hsa-miR-4514 hsa-miR-19a-3p hsa-miR-4726-3p hsa-miR-3529-3p hsa-miR-6767-3p hsa-miR-4700-3p hsa-miR-4782-5p hsa-miR-5589-5p hsa-miR-4430 hsa-miR-3919 hsa-miR-623 hsa-miR-1244 hsa-miR-6873-5p hsa-miR-6499-3p
hsa-miR-548az-5p hsa-miR-27a-3p hsa-miR-802 hsa-miR-5009-5p hsa-miR-4639-3p hsa-miR-124-3p hsa-miR-32-5p hsa-miR-3129-5p hsa-miR-203b-3p hsa-miR-186-3p hsa-miR-302d-3p hsa-miR-20a-5p hsa-miR-6741-3p hsa-miR-7106-5p hsa-miR-6806-3p hsa-miR-5006-3p hsa-miR-320b hsa-miR-6747-3p hsa-miR-1910-3p hsa-miR-520b-3p hsa-miR-8058 hsa-miR-10a-5p hsa-miR-3620-3p hsa-miR-106a-3p hsa-let-7e-5p
hsa-miR-507 hsa-miR-516b-5p hsa-miR-3934-5p hsa-miR-6788-5p hsa-miR-30a-5p hsa-miR-4744 hsa-miR-3689a-3p hsa-miR-6500-3p hsa-miR-25-3p hsa-miR-3161 hsa-miR-4752 hsa-miR-6784-3p hsa-miR-346 hsa-miR-193b-3p hsa-miR-6868-3p hsa-miR-6780a-5p hsa-miR-6852-3p hsa-miR-150-5p hsa-miR-3173-3p hsa-miR-7159-3p
